Gene list: alpha-glucosidase activity (GO:0090599)
Species: Saccharomyces cerevisiae
Database: YeastEnrichr library GO Molecular Function 2018
Set type: genes annotated to a Gene Ontology molecular function

Genes (9):
MAL12, MAL32, IMA3, IMA4, IMA5, IMA2, SUC2, IMA1, GTB1
